limb cartilage condensation
Mus musculus, Alliance of Genome Resources curated wild-type expression

Identifier: EMAPA:32701
Parent terms: is a cartilage condensation; part of limb mesenchyme
Child terms with annotated genes: forelimb cartilage condensation (231); hindlimb cartilage condensation (133); phalanx cartilage condensation (5)
Aspect: anatomical structure

Genes expressed here (69):
- Dpp8 (dipeptidylpeptidase 8): (TS25, RNA in situ) PMID:19581630
- Rab34 (RAB34, member RAS oncogene family): (TS20, knock-in reporter) PMID:38852507
- Ndrg2 (N-myc downstream regulated gene 2): (TS25, immunohistochemistry) PMID:16520977
- Col11a1 (collagen, type XI, alpha 1): (TS23, RNA in situ) PMID:9560475
- Fgfr2 (fibroblast growth factor receptor 2): (TS24, RNA in situ) PMID:7655084
- Bmpr1a (bone morphogenetic protein receptor, type 1A): (TS21, immunohistochemistry) PMID:8592941
- Fgfr3 (fibroblast growth factor receptor 3): (TS22, RNA in situ) PMID:9032024
- Maf (MAF bZIP transcription factor): (TS25, RNA in situ) PMID:16343439
- Bmp7 (bone morphogenetic protein 7): (TS22, RNA in situ) PMID:7605753
- Sox8 (SRY (sex determining region Y)-box 8): (TS24, knock-in reporter) PMID:11564878; (TS20, knock-in reporter) PMID:19638316
- Max (Max protein): (TS25, RNA in situ) PMID:9519870
- Ccdc80 (coiled-coil domain containing 80): (TS25, immunohistochemistry) PMID:15325258
- Creb3l1 (cAMP responsive element binding protein 3-like 1): (TS22, RNA in situ) PMID:11685542
- Cdkn1c (cyclin dependent kinase inhibitor 1C): (TS21, immunohistochemistry) PMID:11677056
- Trpv4 (transient receptor potential cation channel, subfamily V, member 4): (TS25, knock-in reporter) PMID:33620083
- Ptprv (protein tyrosine phosphatase receptor type V): (TS22, knock-in reporter) PMID:15042706; (TS22, RNA in situ) PMID:15042706
- Wnt5a (WNT family member 5A): (TS24, RNA in situ) PMID:18245445
- Cthrc1 (collagen triple helix repeat containing 1): (TS21, RNA in situ) PMID:18779865
- Zfp24 (zinc finger protein 24): (TS21, RNA in situ) PMID:18096443
- Ift140 (intraflagellar transport 140): (TS20, immunohistochemistry) PMID:31238004
- Bcl2 (B cell leukemia/lymphoma 2): (TS22, immunohistochemistry) PMID:8030757
- Sulf1 (sulfatase 1): (TS25, RNA in situ) PMID:17593974; (TS23, RNA in situ) PMID:17593974
- Rgma (repulsive guidance molecule family member A): (TS22, RNA in situ) PMID:15053976
- Dixdc1 (DIX domain containing 1): (TS22, RNA in situ) PMID:16378754
- Ccn2 (cellular communication network factor 2): (TS25, RNA in situ) PMID:16343439
- Mecom (MDS1 and EVI1 complex locus): (TS21, RNA in situ) PMID:34995520
- Col2a1 (collagen, type II, alpha 1): (TS22, RNA in situ) PMID:1879363; (TS22, RNA in situ) PMID:8952549; 4 more
- Comp (cartilage oligomeric matrix protein): (TS26, immunohistochemistry) PMID:11117291; (TS21, immunohistochemistry) PMID:11052496
- Bmp2 (bone morphogenetic protein 2): (TS20, knock-in reporter) PMID:29198724
- Mxd3 (Max dimerization protein 3): (TS25, RNA in situ) PMID:9519870
- Nkx3-2 (NK3 homeobox 2): (TS21, RNA in situ) PMID:9256352
- Adamts9 (ADAM metallopeptidase with thrombospondin type 1 motif 9): (TS22, RNA in situ) PMID:15939373; (TS21, RNA in situ) PMID:15939373
- Rgmb (repulsive guidance molecule family member B): (TS22, RNA in situ) PMID:15053976
- Enpp2 (ectonucleotide pyrophosphatase/phosphodiesterase 2): (TS22, RNA in situ) PMID:10473125
- Sox9 (SRY (sex determining region Y)-box 9): (TS20, immunohistochemistry) PMID:31278164; (TS21, RNA in situ) PMID:33707608; 1 more
- Magel2 (MAGE family member L2): (TS22, RNA in situ) PMID:27436578
- Foxa2 (forkhead box A2): (TS23, immunohistochemistry) PMID:35398294
- Mxd1 (MAX dimerization protein 1): (TS25, RNA in situ) PMID:9519870
- Foxa3 (forkhead box A3): (TS23, immunohistochemistry) PMID:35398294
- Nbas (neuroblastoma amplified sequence): (TS21, immunohistochemistry) PMID:29929043; (TS24, immunohistochemistry) PMID:29929043
- Rian (RNA imprinted and accumulated in nucleus): (TS20, RNA in situ) PMID:19194500
- Mllt3 (myeloid/lymphoid or mixed-lineage leukemia; translocated to, 3): (TS22, knock-in reporter) PMID:12242306; (TS20, knock-in reporter) PMID:12242306
- Foxc2 (forkhead box C2): (TS21, RNA in situ) PMID:8325367; (TS20, RNA in situ) PMID:8674414
- Aff3 (AF4/FMR2 family, member 3): (TS21, RNA in situ) PMID:12079280
- Fndc5 (fibronectin type III domain containing 5): (TS24, immunohistochemistry) PMID:34650969; (TS22, immunohistochemistry) PMID:34650969
- Bmpr1b (bone morphogenetic protein receptor, type 1B): (TS21, immunohistochemistry) PMID:8592941; (TS21, RNA in situ) PMID:7811286
- Flnb (filamin, beta): (TS21, knock-in reporter) PMID:17635842
- Foxa1 (forkhead box A1): (TS23, immunohistochemistry) PMID:35398294
- Vwa2 (von Willebrand factor A domain containing 2): (TS22, immunohistochemistry) PMID:14506275
- Arnt (aryl hydrocarbon receptor nuclear translocator): (TS22, immunohistochemistry) PMID:8589438
- Mxi1 (MAX interactor 1, dimerization protein): (TS25, RNA in situ) PMID:9519870
- Foxo1 (forkhead box O1): (TS22, knock-in reporter) PMID:21397048
- Ifitm5 (interferon induced transmembrane protein 5): (TS22, knock-in reporter) PMID:29174564
- Cxcr2 (C-X-C motif chemokine receptor 2): (TS21, immunohistochemistry) PMID:11444905
- Mxd4 (Max dimerization protein 4): (TS25, RNA in situ) PMID:9519870
- Mkln1 (muskelin 1, intracellular mediator containing kelch motifs): (TS22, RNA in situ) PMID:17049906
- Mycn (Mycn proto-oncogene, bHLH transcription factor): (TS25, RNA in situ) PMID:9519870
- Tgfbi (transforming growth factor, beta induced): (TS22, RNA in situ) PMID:10913330
- Neo1 (neogenin): (TS21, RNA in situ) PMID:9441666
- Col11a2 (collagen, type XI, alpha 2): (TS23, RNA in situ) PMID:9560475
- Grb10 (growth factor receptor bound protein 10): (TS20, knock-in reporter) PMID:12829789; (TS22, RNA in situ) PMID:12829789; 2 more
- Dot1l (DOT1 like histone lysine methyltransferase): (TS23, immunohistochemistry) PMID:22566624
- Hmga2 (high mobility group AT-hook 2): (TS22, immunohistochemistry) PMID:30654938; (TS21, immunohistochemistry) PMID:30654938
- Inhba (inhibin beta-A): (TS21, RNA in situ) PMID:7821227
- Col10a1 (collagen, type X, alpha 1): (TS24, immunohistochemistry) PMID:29929043
- Acan (aggrecan): (TS23, RT-PCR) PMID:9192671
- Ano5 (anoctamin 5): (TS22, immunohistochemistry) PMID:17418107
- Prrx1 (paired related homeobox 1): (TS20, immunohistochemistry) PMID:31278164
- Myc (Myc proto-oncogene, bHLH transcription factor): (TS25, RNA in situ) PMID:9519870

Further genes annotated to more specific terms (268):
Acp5, Acvr1, Acvr1b, Acvrl1, Adam8, Adamts15, Alpl, Amer1, Ano1, Ano6, Anxa1, Apcdd1, Arsi, Aspn, Atf4, Atf5, Atp6v0d2, Axin2, Bglap, Bglap2, Bhlhe40, Bmp3, Bmp4, Bmp5, Bmp6,
Bmp8a, Bmpr2, Ca3, Cacna1c, Cacna1h, Capg, Capn2, Casp1, Ccl9, Ccn1, Ccnd1, Ccnd2, Ccnd3, Cdh11, Cdh2, Cdo1, Cdon, Cfh, Cgref1, Chrd, Chrdl1, Chst1, Clec3a, Cmklr1, Cnmd,
Cnn2, Cnpy4, Col1a1, Col1a2, Col24a1, Col27a1, Col6a1, Col6a2, Col6a3, Cpxm1, Crabp1, Ctdnep1, Ctsk, Cyp26b1, Cytl1, Dach1, Dcx, Ddit4l, Dhrs3, Dipk2a, Dkk1, Dlk1, Dlk2, Dlx3, Dlx5,
Dmp1, Dvl2, Efemp1, Egr1, Ehmt1, Ehmt2, Elk3, Epha2, Epha3, Erg, Esr1, Fabp3, Fancc, Fbln1, Fbln2, Fgf12, Fgf18, Fgf2, Fgf8, Fgfr1, Fgfr4, Fkbp3, Frzb, Fst, Fstl5,
Gadd45b, Galnt3, Gas1, Gas2, Gdf5, Glg1, Gli1, Gli2, Gli3, Gnai1, Gpc1, Gpc6, Gpx3, Grhl3, Gsn, H19, Hand2, Hapln1, Hck, Hmgb1, Hoxa10, Hoxa11, Hoxa13, Hoxc10, Hoxd11,
Hoxd12, Hoxd13, Hoxd9, Hpgd, Hspg2, Ibsp, Igf1, Igf1r, Igf2, Igfbp5, Ihh, Irx1, Irx3, Kat6b, Kdr, Klf2, Klf4, Lgals3, Lox, Lrp5, Ltbp1, Matn1, Matn3, Mef2c, Mepe,
Mink1, Mir140, Mmp13, Mmp14, Mmp2, Mmp9, Musk, Myb, Ncoa1, Noa1, Nog, Notch1, Npnt, Nrp2, Ofcc1, P3h1, Papss2, Parm1, Pawr, Pcna, Pcolce2, Pcsk6, Pde11a, Pde8a, Pdk1,
Pecam1, Phex, Pkdcc, Pltp, Pofut2, Prdm1, Prdm2, Prickle1, Prkg2, Prom1, Prr5l, Ptch1, Pth1r, Pthlh, Ptpn13, Ptprz1, Rara, Rarg, Rasa3, Rbp4, Rhox8, Riox1, Ror2, Rpl10, Rpl39l,
Rspo1, Rspo3, Runx1, Runx2, Runx3, S100a4, Satb2, Scd1, Sema3a, Sema6a, Serinc5, Setdb1, Shox2, Six1, Slc10a7, Slc13a5, Slc16a2, Slc7a5, Slc7a8, Slk, Smad1, Smad3, Smad5, Smpd3, Snai1,
Sned1, Snx10, Sostdc1, Sox11, Sox5, Sox6, Sp7, Sparc, Spp1, Spred2, Spry2, Stat1, Stk17b, Sulf2, Suv39h1, Suv39h2, Tal1, Tcf7, Tenm4, Tff3, Tgfb1, Tgfb2, Tgfb3, Tgfbr1, Thy1,
Timp1, Timp2, Timp3, Tle1, Tmem119, Trib2, Trps1, Tsc22d1, Ttll3, Twist1, Ucma, Unc5b, Vcan, Vdr, Vegfa, Wnt5b, Xbp1, Zfp445
